# neuromuscular junction development, skeletal muscle fiber

Organism: Danio rerio
Source: ZFIN single-gene phenotypes, by affected structure or process
Aspect: biological process

A process that is carried out at the cellular level which results in the assembly, arrangement of constituent parts, or disassembly of a neuromuscular junction that targets a skeletal muscle fiber.

Genes whose perturbation gives this phenotype (1):
- inpp5ka (inositol polyphosphate-5-phosphatase Ka): (disrupted) AB + MO2-inpp5ka ZDB-PUB-170214-14

Identifier: GO:0098529
Parent terms: is a neuromuscular junction development; part of skeletal muscle fiber development
